Rheaume et al.Nat Commun.19, Retina
Mus musculus, CellMarker 2.0

Cell Ontology: CL:0000740
Papers: Single cell transcriptome profiling of retinal ganglion cells identifies cellular subtypes. Nature communications 2018 (PMID 30018341)
Tissue: Retina
Condition: normal

Marker genes (14):
- Adamts5 (ADAM metallopeptidase with thrombospondin type 1 motif 5): single-cell sequencing (PMID 30018341)
- Anxa11 (annexin A11): single-cell sequencing (PMID 30018341)
- Cfap77 (cilia and flagella associated protein 77): single-cell sequencing (PMID 30018341)
- Cldn11 (claudin 11): single-cell sequencing (PMID 30018341)
- D630033O11Rik (RIKEN cDNA D630033O11 gene): single-cell sequencing (PMID 30018341)
- Esrrb (estrogen related receptor, beta): single-cell sequencing (PMID 30018341)
- Fads2b (fatty acid desaturase 2B): single-cell sequencing (PMID 30018341)
- Gprc5c (G protein-coupled receptor, family C, group 5, member C): single-cell sequencing (PMID 30018341)
- Hes1 (hes family bHLH transcription factor 1): single-cell sequencing (PMID 30018341)
- Lims2 (LIM and senescent cell antigen like domains 2): single-cell sequencing (PMID 30018341)
- Lmo2 (LIM domain only 2): single-cell sequencing (PMID 30018341)
- Pcdh20 (protocadherin 20): single-cell sequencing (PMID 30018341)
- Qrfpr (pyroglutamylated RFamide peptide receptor): single-cell sequencing (PMID 30018341)
- Uts2b (urotensin 2B): single-cell sequencing (PMID 30018341)
